Organism: Danio rerio
Source: Gene Ontology annotations
Aspect: biological process
Evidence codes: IDA direct assay

Genes annotated directly (1):
- gpr68 (G protein-coupled receptor 68): acts upstream of or within, IDA PMID:28270026

GO term: response to cobalt ion
Any process that results in a change in state or activity of a cell or an organism (in terms of movement, secretion, enzyme production, gene expression, etc.) as a result of a cobalt ion (Co2+) stimulus.
Identifier: GO:0032025
Parent terms: is a response to metal ion
